spliceosomal tri-snRNP complex
Arabidopsis thaliana, Gene Ontology annotations

A spliceosomal snRNP complex that is formed by the association of the U4/U6 (or U4atac/U6atac) snRNP with the U5 snRNP.

Identifier: GO:0097526
Parent terms: is a spliceosomal snRNP complex
Child terms with annotated genes: U4/U6 x U5 tri-snRNP complex (31)
Aspect: cellular component
Evidence codes: IBA biological aspect of ancestor

Genes annotated directly: part of, IBA (10):
- AT3G11500 (Small nuclear ribonucleoprotein family protein)
- AT1G70400 (NOSIC domain protein)
- SmD3 (snRNP core protein SMD3)
- AT3G07590 (Small nuclear ribonucleoprotein family protein)
- SNRNP-G (Putative small nuclear ribonucleoprotein G)
- AT4G02840 (Small nuclear ribonucleoprotein family protein)
- emb1220 (pre-mRNA processing ribonucleoprotein binding region-containing protein)
- AT1G20580 (Small nuclear ribonucleoprotein family protein)
- emb1644 (Small nuclear ribonucleoprotein family protein)
- EMB2816 (Small nuclear ribonucleoprotein family protein)

Further genes annotated to more specific terms (29):
AT1G03140 AT1G28060 AT1G54590 AT2G05720 AT2G18740 AT2G47640 AT3G24730 AT3G55930 AT3G56790 AT3G62840 AT4G30330 AT5G20160 AT5G25230 AT5G44500 DOT2 EMB2770 LIS LSM2 LSM3A LSM3B LSM6A LSM6B LSM8 MEE5 SAD1
smB U5.10 U6-29 YLS8
